Compound: PD119424
Species: Homo sapiens
Database: Probes & Drugs

Targets (4):
- MC3R (melanocortin 3 receptor): biochemical pActivity 6.6
- MC5R (melanocortin 5 receptor): biochemical pActivity 8.56
- MC4R (melanocortin 4 receptor): biochemical pActivity 7.73
- MC1R (melanocortin 1 receptor): biochemical pActivity 7.17
